aflatoxin catabolic process
Mus musculus, Gene Ontology annotations

The chemical reactions and pathways resulting in the breakdown of aflatoxin, a fungal metabolite found as a contaminant in moldy grains that induces liver cancer. Aflatoxin induces a G to T transversion at codon 249 of p53, leading to its inactivation. Aflatoxin is converted to a chemical carcinogen by P450.

Identifier: GO:0046223
Synonyms: aflatoxin breakdown; aflatoxin catabolism; aflatoxin degradation
Parent terms: is a mycotoxin catabolic process; is a aflatoxin metabolic process
Aspect: biological process
Evidence codes: IBA biological aspect of ancestor; IEA electronic annotation; IMP mutant phenotype; ISO sequence orthology

Genes annotated directly (3):
- Nfe2l2 (nuclear factor, erythroid derived 2, like 2): involved in, ISO; IEA
- Akr7a5 (aldo-keto reductase family 7, member A5): involved in, IBA
- Gsta3 (glutathione S-transferase, alpha 3): acts upstream of or within, IMP (occurs in liver) PMID:19850059
